# HP_ABNORMAL_LENGTH_OF_CORPUS_CALLOSUM

Organism: Homo sapiens
Source: MSigDB 2026.2.Hs, Human Phenotype Ontology

Abnormal length of corpus callosum

Members (12):
AHSG, EIF4A2, FOSL2, ITGB6, LRRC7, LSS, MED16, PDHB, SLC35A2, SLC4A10, SNUPN, TAF8

Exact source: HP:0200011
